Organism: Rattus norvegicus
Source: UniBind robust binding sites (part 3 of 3)
Method: ChIP-seq peaks with a well-placed motif match, within 1000 bases of a transcription start site

Genes with a site, most supported first, continued:
Bnip2, Zfp280d, Pigb, ENSRNOG00000053321, Lysmd2, Gsta2, Cox7a2, Hmgn3, Sh3bgrl2, Zic4, Xrn1, Pxylp1, ENSRNOG00000013794, ENSRNOG00000046364, Inhca, Pik3r4, Dusp7, Abhd14a, Cish, Nprl2, Cyb561d2, Hyal1, Ifrd2, Slc38a3, Inka1,
Gmppb, Nicn1, Gpx1, Usp4, Usp19, Uqcrc1, Elp6, Ptpn23, Tmie, AC132539.3, Pdcd6ip, Glb1, Cmtm6, ENSRNOG00000010986, Tgfbr2, Myd88, Zkscan7, Tmem158, Sacm1l, Trip10, Gpr108, Khsrp, Lonp1, Catsperd, Sh3gl1,
Stap2, Oard1, Nfya, Pex39, Tjap1, Xpo5, Polh, Gtpbp2, Hsp90ab1, Slc35b2, Tram2, Smap1, Rab23, Cnnm4, Actr1b, ENSRNOG00000018102, Unc50, Tsga10, Il1r1, Slc40a1, Hibch, Gls, Ankrd44, Hspe1, Kctd18,
Ppil3, Ndufb3, Tmem237, Creb1, Ccnyl1, ENSRNOG00000058926, Cps1, LOC120094902, Fn1, AABR07068042.1, Igfbp2, Ihh, Tuba4a, Dnajb2, Farsb, Agfg1, Csprs, C9h2orf72, Nucleolin, Dgkd, Sh3bp4, Per2, Ift54, Sned1, Farp2,
Stk25, D2hgdh, Fam174a, Fbxl17, Twsg1, Lpin2, Ndc80, Uxt, Kdm6a, Fundc1, Usp9x, Rpl37a-ps1, Dynlt3, Gripap1, Prickle3, Ccdc22, ENSRNOG00000030868, Fgd1, Wwc3, Clcn4, Msl3, Ap1s2, Sh3kbp1, Sat1, Pnpla4,
Tmem47, Klhl15, Hdac8, Slc16a2, Armcx3, Rnf128, Tsc22d3, Acsl4, Pgrmc1, Steep1, Ube2a, Utp14a, F9, G6pd, Ubl4a, ENSRNOG00000059675, Irak1, Idh3g, Katna1, Zc3h12d, Ust, Shprh, Epm2a, Utrn, Ltv1,
Adgrg6, ENSRNOG00000051831, ENSRNOG00000058088, Pex7, Map3k5, LOC120100374, ENSRNOG00000053913, Rnf217, Trmt11, Brd9, Trip13, Slc6a3, Mtrr, Fastkd3, Iyd, Mthfd1l, Cnksr3, Tfb1m, Rsph3, Acat2l1, AABR07001512.1, Map3k4, Mpc1, Unc93a, Afdn,
ENSRNOG00000048190, Leng1, Myadm, Zbtb45, ENSRNOG00000019623, Zfp324, Zfp446, Rps5, Zfp329, Zfp606, Isoc2b, Rpl28, ENSRNOG00000038607, Rdh13, Sae1, Arhgap35, Prkd2, Gng8, Ptgir, Calm3, Irf2bp1, Foxa3, Six5, Fbxo46, Qpctl,
Snrpd2, Eml2, Mir330, Fosb, Ercc1, Nkpd1, Ppp1r37, Clptm1, Cblc, Zfp61, Smg9, Pinlyp, Xrcc1, Ethe1, Rabac1, Bckdha, Exosc5, ENSRNOG00000020775, Shkbp1, Pld3, C1h19orf47, Paf1, Supt5h, Eid2b, Fbxo27,
Fbxo17, Hnrnpl, Spint2, Sipa1l3, Psmd8, Hspb6, Cox6b1, Rbm42, Haus5, Hpn, ENSRNOG00000061315, Pdcd2l, Gpatch1, Rhpn2, C1h19orf12, Ctu1, Josd2, Med25, Cpt1c, Prrg2, Fcgrt, Rps11, Pih1d1, Ppfia3, ENSRNOG00000036301,
Dhdh, Hsd17b14, Ca11, Rpl18, Syngr4, Abcc6, Nomo1, ENSRNOG00000053281, Fancf, Gas2, Svip, Nipa2, ENSRNOG00000049002, Fan1, Mphosph10, Mcee, Selenos, Adamts17, Lysmd4, Lrrc28, Ttc23, Synm, Klhl25, Det1, Polg,
Rhcg, Ticrr, Man2a2, Iqgap1, C1h15orf40, Sh3gl3, Saxo2, Efl1, Mex3b, Stard5, Cemip, Fah, ENSRNOG00000050401, Ctsc, Rab38, ENSRNOG00000016848, Me3, Eed, Picalm, ENSRNOG00000062120, Ccdc90b, Gab2, Rsf1, Thap12, Rps3,
Snord15a, ENSRNOG00000025385, Relt, Atg16l2, Pde2a, Il18bp, ENSRNOG00000015432, Smpd1, Taf10, Mrpl17, Dennd5a, Sbf2, Usp47, Mical2, Btbd10, ENSRNOG00000056322, Pde3b, Nucb2, Pik3c2a, Snord14a, Rps15a, Acsm5, Acsm1, RGD1559600, Pdzd9,
Eef2k, AC103221.1, Mettl9, Aqp8, Snrpn, ENSRNOG00000059764, Rabep2, Sult1a1, ENSRNOG00000054961, Doc2a, Kctd13, Prr14, Vkorc1, Fus, Rusf1, Rgs10, C1h10orf88, Pstk, Dhx32, Fank1, C1h10orf143, Bnip3, Stk32c, LOC103691261, Zfp511,
Mtg1, Bet1l, Ifitm3, Ptdss2, Hras, Mir3574, Eps8l2, Dusp8, Cd81, Phlda2, Fadd, Fgf19, Tesmin, Acy3, Coro1b, Pold4, Ssh3, Rbm4b, Rbm14, Ccdc87, Ccs, Tmem151a, Rab1b-ps1, Klc2, Sf3b2,
Sart1, Drap1, Bles03, Fibp, Rela, Fam89b, Tigd3, Tm7sf2, Cdca5, Zfpl1, Snx15, Ppp2r5b, Mir192, Mir194-2, Cdc42bpg, Gpr137, Plcb3, Rcor2, Slc22a6, Wdr74, Hnrnpul2, Gng3, Lrrn4cl, C1h11orf98, Snora57,
Tut1, Ahnak, Fads1, ENSRNOG00000028444, Tmem109, Ccdc86, Dtx4, Glyatl1, Cep78, Rfk, Cemip2, Rnu6-65, Apba1, Dmrt3, Mir101-2, Ermp1, Ranbp6, Atad1, Lipo1, Fas, Ifit3, ENSRNOG00000053699, Btaf1, Noc3l, Tbc1d12,
Cyp2c55, Cyp2c13, Pdlim1, Arhgap19, Pgam1, Zdhhc16, Exosc1, Avpi1, R3hcc1l, Pyroxd2, Cyp2c23, Scd2, Poll, Dpcd, Fbxw4, ENSRNOG00000060966, Nfkb2, Trim8, Borcs7, Pcgf6, Xpnpep1, Acsl5, Casp7, Vwa2, Trub1,
Hspa12a, Emx2, Sfxn4, Parn, ENSRNOG00000048121, Snn, Litaf, ENSRNOG00000002574, Nagpa, Rogdi, Crebbp, Dnase1, Slx4, Zfp263, Zfp213, Pkmyt1, Pdpk1, Ntn3, Eci1, Rab26, Tsc2, Nthl1, Rps2, Snora78, Msrb1,
Mapk8ip3, Antkmt, Wdr24, Wdr90, Mcrip2, Nprl3, Mpg, Cpeb4, Neurl1b, Spdl1, LOC120095455, Clint1, LOC120095453, Hnrnph1, Zfp879, Clk4, Sar1b, Vdac1, Hspa4, Aff4, Shroom1, Sowaha, Irf1, ENSRNOG00000056321, Ybx1-ps20,
Slc36a3, Faxdc2, Zfp672, Sh3bp5l, LOC134480797, Rnf187, Obscn, Mrpl55, Pld6, Cops3, Med9, Rasd1, Tom1l2, Flii, Epn2, ENSRNOG00000042271, Dnah9, Tmem220, LOC120095420, ENSRNOG00000055799, Tmem107, Aloxe3, Tmem88, Wrap53, Snord10,
LOC120095433, Tnfsf13, Gps2, ENSRNOG00000055817, Asgr1, ENSRNOG00000054223, Alox12e, Pelp1, Med11, Psmb6, Pld2, Spag7, Nup88, Rpain, Derl2, Xaf1, Tekt1, Smtnl2, Atp2a3, Ncbp3, Aspa, ENSRNOG00000057228, Mettl16, LOC120095462, Serpinf2,
Ankrd13b, Coro6, Inpp5k, Myo1c, Ywhae, Vps53, Tlcd3a, Mrm3, Nufip2, Traf4, Pigs, Unc119, Sebox, ENSRNOG00000022657, Nos2, Nf1, ENSRNOG00000035658, Atad5, Psmd11, ENSRNOG00000021685, ENSRNOG00000021780, Ddx52, ENSRNOG00000058372, Tada2a, Dhrs11,
Myo19, Appbp2, Ppm1d, Cltc, Dhx40, ENSRNOG00000059657, ENSRNOG00000060466, Septin4, Hsf5, Rnf43, LOC120095369, Mks1, Srsf1, Mrps23, Scpep1, Coil, Dgke, Stxbp4, Cox11, Tom1l1, ENSRNOG00000052162, Utp18, Abcc3, Itga3, Kat7,
Spop, Snx11, Nfe2l1, Kpnb1, Stard3, Ormdl3, Thra, Gjd3, Top2a, Igfbp4, ENSRNOG00000057025, Klhl11, Acly, Odad4, Nkiras2, Rab5c, Stat5a, Atp6v0a1, Mlx, ENSRNOG00000052823, Ifi35, Rnd2, ENSRNOG00000057955, Cfap97d1, Ccdc43,
Eftud2, Dnaaf19, Kif18b, Plcd3, Wnt9b, Tanc2, Map3k3, Limd2, Scn4a, ENSRNOG00000058343, Kpna2, Helz, Apoh, AC106648.1, Abca6, Cog1, Mtnap1, Dnai2, Cd300a, Nherf1, Jpt1, Trim47, Fbf1, Ten1, ENSRNOG00000010029,
Ube2o, Sec14l1, Syngr2, Lgals3bp, C1qtnf1, Cbx2, Rptor, Cep131, ENSRNOG00000058777, Faap100, Nploc4, ENSRNOG00000036685, Hexd, Ogfod3, LOC120095457, Cybc1, Tbcd, Metrnl, Chmp2b, Hspa13, AABR07033287.1, Btg3, C11h21orf91, Atp5pf, Cyyr1,
Adamts1, Hemk2, Cct8, Urb1, ENSRNOG00000059931, Ifnar1, Smim11, Sim2, Hlcs, Ttc3, Pigp, ENSRNOG00000052451, Arl6, Cldnd1, Cpox, Tbc1d23, Rpl24, Cep97, Alcam, Ift57, Phldb2, Boc, ENSRNOG00000047784, Spice1, Sidt1,
Nr1i2, Gsk3b, Gtf2e1, Rabl3, Eaf2, Iqcb1, Cd86, Dtx3l, Parp14, Sec22a, Hacd2, Slc12a8, Lmln, Drc9, Dynlt2b, Pak2, Lsg1, ENSRNOG00000001724, Mb21d2, Ccdc50, Il1rap, Cldn1, P3h2, Lpp, Snord2,
Eif4a2, Senp2, Ephb3, Chrd, C11h22orf39, Gnb1l, Dgcr8, Slc25a1, Ess2, Dgcr2, Smpd4, Rimbp3, Ydjc, Mapk1, Top3b, Yars2, Pkp2, ENSRNOG00000001834, ENSRNOG00000059668, Brca2, N4bp2l2, Rfc3, Arhgef18, Elavl1, Snapc2,
Rxfp2, Rasl11a, Rnf6, ENSRNOG00000062031, Zkscan5, Arpc1b, Arpc1a, Cyp3a73, Baiap2l1, Tecpr1, Bhlha15, ENSRNOG00000061957, Zdhhc4, ENSRNOG00000056197, Foxk1, ENSRNOG00000062147, Brat1, ENSRNOG00000057472, Eif3b, Mad1l1, Psmg3, Mafk, Gpr146, Mir339, Adap1,
Foxl3, Zfp157, Asmt, Rpl31l15, ENSRNOG00000060512, Lamtor4, Trappc14, ENSRNOG00000051023, Tfr2, Trip6, Ache, Sh2b2, Ccl26, Hip1, Bcl7b, Mlxipl, Stx1a, Rfc2, LOC120096116, ENSRNOG00000060495, Nupr2, Nipsnap2, Mrps17, Zfp11, Sfswap,
Aacs, Scarb1, ENSRNOG00000057802, Cdk2ap1, Pitpnm2, Arl6ip4, LOC120096094, Denr, ENSRNOG00000056008, Rsrc2, Kntc1, ENSRNOG00000057941, Rhof, ENSRNOG00000056739, Camkk2, Naa25, Trafd1, Ddx54, Sdsl, Rbm19, Tbx3, Fbxo21, Rfc5, Wsb2, Taok3,
Rab35, ENSRNOG00000059703, Sirt4, Cox6a1, Sppl3, Git2, Tchp, ENSRNOG00000056283, Alkbh2, Sart3, Tfip11, Tpst2, Pgam5, LOC120096423, Ptpn4, Insig2, Tmem163, Slc41a1, Slc45a3, Nuak2, Dstyk, ENSRNOG00000060611, LOC148001616, Adipor1, Ndufv3-ps1,
Mgat4e, Arl8a, Elf3, Tmem9, ENSRNOG00000011137, Aspm, Ro60, Uchl5, Rnf2, Niban1, Rgl1, Arpc5, Rgs16, Ier5, Cep350, Rasal2, ENSRNOG00000057851, Cryzl2, Pappa2, Rabgap1l, Rc3h1, LOC120096422, LOC120096374, Fmo2, ENSRNOG00000060416,
Slc19a2, Blzf1, Mpzl1, Rcsd1, Gpa33, Lrrc52, ENSRNOG00000058096, Hsd17b7, Olfml2b, Apoa2, Ppox, Apcs, Kmo, Hnrnpu, Coq8a, H3f3a, Tmem63a, Enah, Srp9, Mia3, ENSRNOG00000051583, Ptpn14, ENSRNOG00000053694, Pacc1, Ppp2r5a,
Rpl37l2, ENSRNOG00000053159, Hsd11b1, ENSRNOG00000057672, Idua, Rpl5, ENSRNOG00000034016, Glmn, Rpap2, Zfp326, Lrrc8d, Nudt9, Hsd17b13, Ptpn13, Wdfy3, Cds1, Mrps18c, Helq, Coq2, Cops4, Paqr3, Septin11, Stbd1, Cxcl10, Naaa,
Uso1, Cdkl2, Areg, Alb, Adamts3, Sult1e1, Ugt2b35, LOC120096753, ENSRNOG00000058429, Noa1, Polr2b, Srd5a3, Dcun1d4, Nipal1, Rhoh, Pds5a, Arap2, Rbpj, Slc34a2, Anapc4, ENSRNOG00000003887, Sod3, Ppargc1a, Slit2, Tapt1,
Prom1, Cpeb2, Rab28, ENSRNOG00000010598, Tmem128, ENSRNOG00000055319, Bloc1s4, Sorcs2, Htt, Sh3bp2, Rnf4, Nelfa, Tmem129, Slc5a1, Depdc5, LOC100361879, Smtn, Tug1, Pes1, Polm, Nudcd3, Ddx56, Ppia, Ccm2, C14h7orf57,
Sec61g, Meis1, Actr2, Cep68, B3gnt2, Zrsr2-ps1, Commd1, Vrk2, ENSRNOG00000059583, ENSRNOG00000053683, Ppp4r3b, Eml6, Acyp2, ENSRNOG00000060365, ENSRNOG00000061888, Pofut4, Usp54, Cfap70, Oxsm, Cep15, Flnb, Cnih1, ENSRNOG00000054173, Mapk1ip1l, Ttc5,
Tep1, Osgep, Apex1, Rnase10, ENSRNOG00000051860, Arhgef40, Hnrnpc, Rab2b, Tox4, Psmb5, ENSRNOG00000036384, Ppp1r3e, Slc22a17, Ap1g2, Psme1, Nedd8, Gmpr2, ENSRNOG00000051238, Pspc1, Gjb2, Eef1akmt1, ENSRNOG00000010732, ENSRNOG00000046822, ENSRNOG00000061921, Sacs,
LOC120097224, Clu, Dpysl2, ENSRNOG00000038619, Ctsb, Neil2, Xkr6, Chmp7, Rhobtb2, Ccar2, Slc39a14, Nudt18, Lpar6, Itm2b, Rubcnl, Zc3h13, Tpt1, Lacc1, Vwa8, Klf5, Obi1, Spry2, Abcc4, Mbnl2, Tm9sf2,
Tmtc4, Polr3a, Zcchc24, Dennd6a, Pde12, Il17rd, Arhgef3, Tasor, Ccdc66, Itih1, Eaf1, ENSRNOG00000057372, Anxa8, Ldb3, Mat1a, Tmem38a, ENSRNOG00000014205, Abhd8, Ano8, Ifi30, Lrrc25, ENSRNOG00000058038, Klhl26, Crtc1, Upf1,
Cope, Ddx49, Mef2b, Borcs8, Rfxank, Lpar2, Atp6v1b2, ENSRNOG00000047664, Hpf1, Galnt7, Stox2, Irf2, Casp3, Primpol, Acsl1, Cfap97, Mtnr1a, Micu3, ENSRNOG00000055088, Saraf, Leprotl1, Purg, Wrn, ENSRNOG00000059588, Plpbp,
Erlin2, Zfp703, Thap1, Fnta, Ash2l, LOC120097673, Letm2, Sfrp1, Golga7, ENSRNOG00000061179, Tfdp1, ENSRNOG00000056910, Gas6, Rasa3, Lamp1, ENSRNOG00000013618, ENSRNOG00000061488, Cars2, Arglu1, Mir7654, Slc10a2, Zfp367, Slc71a2, Qng1, ENSRNOG00000055099,
Macroh2a1, Camlg, Fam193b, ENSRNOG00000033993, Tspan17, Faf2, Cltb, Thoc3, Rnf144b, Dek, LOC120098057, Mylip, Dtnbp1, Elovl2, ENSRNOG00000053856, Edn1, Adtrp, Nedd9, Rnf182, Slc35b3, Snrnp48, Rreb1, Fars2, Lyrm4, Slc22a23,
ENSRNOG00000017800, Cdkal1, ENSRNOG00000048215, ENSRNOG00000050478, ENSRNOG00000055946, ENSRNOG00000021198, ENSRNOG00000049198, Hist1h2an, ENSRNOG00000053374, ENSRNOG00000051758, ENSRNOG00000055437, ENSRNOG00000059382, ENSRNOG00000054296, ENSRNOG00000054924, ENSRNOG00000059748, ENSRNOG00000054966, ENSRNOG00000056281, ENSRNOG00000052594, Trim27, Svil, Jcad, Bambi, Epc1, Actn2, Asb13,
Usp6nl, Sec61a2, Ccdc3, Sephs1, Hspa14, Cdnf, ENSRNOG00000038025, Nmt2, Trdmt1, Cacnb2, Nebl, ENSRNOG00000059052, Acbd5, ENSRNOG00000046845, Nid1, LOC120098390, Cables1, ENSRNOG00000041730, Ss18, ENSRNOG00000061873, ENSRNOG00000060341, Ttr, Zfp397, Zfp35, Map3k2,
Wdr36, ENSRNOG00000020467, Reep5, Nme5, Brd8, Kif20a, Cdc23, Gfra3, Kdm3b, Hspa9, Sil1, Spata24, Pfdn1, Ik, Ndufa2, Slc25a2, Diaph1, Rnf14, LOC120098448, Fgf1, ENSRNOG00000048800, Grxcr2, Tcerg1, ENSRNOG00000061023, Atg12,
Ap3s1, ENSRNOG00000058709, Snx24, Zfp608, Gramd2b, Aldh7a1, Phax, Lmnb1, Prrc1, Slc12a2, Dctn4, Rbm22, Ppargc1b, Onecut2, Lman1, Cidea, Tubb6, Ccdc68, Elac1, Pias2, Epg5, Slc14a1, Hsbp1l1, Ctdp1, Nfatc1,
Atp9b, Ces2a, Ces2e, Tk2, Slc38a7, Ccdc102a, Polr2c, Coq9, Ciapin1, Mt1a, Mt2, Ogfod1, Nudt21, Hmgxb4, Rasd2, Ces1dl1, Rpgrip1l, Nkd1, Tent4b, Heatr3, ENSRNOG00000046982, Cnep1r1, N4bp1, ENSRNOG00000059873, Tbc1d9,
Elmod2, Adgrl1, Misp3, Mir1199, Nacc1, Trmt1, Rnaseh2a, ENSRNOG00000042838, Hook2, Get3, Trir, ENSRNOG00000046017, Smad1, Arhgap10, Ces2, Tradd, Fbxl8, Zdhhc1, Cenpt, Sntb2, Pdf, Wwp2, Ist1, Dhx38, Zfhx3,
ENSRNOG00000059841, Exosc6, Ldhd, Cfdp1, Tmem231, Terf2ip, Kars1, Maf, Dynlrb2, C19h16orf46, Gcsh, Mlycd, ENSRNOG00000053641, ENSRNOG00000053910, ENSRNOG00000046599, Mvd, Cbfa2t3, Rab4a, Ccsap, Nup133, Fam89a, Trim67, Disc1, ENSRNOG00000052701, Tarbp1,
Tomm20, Snora14b, LOC120101324, Slf1, Kiaa0825, Arb2a, Mblac2, Polr3g, Rasa1, LOC120101307, Fam151b, Ap3b1, Poc5, Arhgef26, Nsa2, Gfm2, Enc1, Bdp1, Smn1, Nln, Rab3c, Mtrex, Dhx29, Ndufs4, Zbtb35,
Oxct1, Gdnf, ENSRNOG00000058499, Rxfp3, Adamts12, ENSRNOG00000061419, Drosha, C2h5orf22, Dnah5, Rbisl2, Chmp4c, Fabp12, Rpl30l3, Cp, LOC120101351, Tnik, Phc3, Gpr160, Mynn, Bbs7, Trpc3, Spry1, Ankrd50, Intu, Noct,
Rab33b, ENSRNOG00000054842, Spart, ENSRNOG00000014420, Gmps, Tiparp, Shox2, Mlf1, C2h3orf80, ENSRNOG00000028561, Schip1, LOC120101336, Pdgfc, Tdo2, ENSRNOG00000052251, Map9, Fhdc1, ENSRNOG00000060439, Etv3, Arhgef11, Pear1, Cct3, Tsacc, Pmf1, Mex3a,
Mtx1, Efna3, Efna4, Lenep, Cks1b, Il6r, Ltap1, Npr1, Chtop, ENSRNOG00000012393, Mrpl9, Tuft1, Pip5k1a, Setdb1, ENSRNOG00000052421, Ctsk, Tars2, Prpf3, ENSRNOG00000048317, ENSRNOG00000052555, ENSRNOG00000053081, ENSRNOG00000054132, Txnip, AABR07012592.1, Rbm8a,
Gphra, Chd1l, Pde4dip, Notch2, Hao2, Wdr3, Gdap2, Bcas2, Rsbn1, Slc16a1, Dennd2d, Lrif1, Lamtor5, Gstm3, Taf13, Vav3, Slc30a7, Extl2, Cdc14a, Rtca, Trmt13, Sass6, Snx7, Abcd3, Fnbp1l,
Usp53, Synpo2, Sec24d, ENSRNOG00000009835, ENSRNOG00000053168, Fam241a, Rpl34, Aimp1, Tbck, Cenpe, Cisd2, Ube2d3, Ppp3ca, H2az1, Dnajb14, Mttp, Gbp7, Rnu6-503, Lmo4, Ccn1, Ddah1, Dnai3, Ssx2ip, Prkacb, Lhx8,
Fpgt, Lrriq3, Ankrd13c, Tmlhe, Gabbr1, RT1-N2, Dhx16, Tubb5, Ppt2, Dxo, Whr1, Nelfe, Skic2, AABR07044397.1, Hspa1a, Lsm2, ENSRNOG00000058678, ENSRNOG00000053095, Gpank1, Bag6, ENSRNOG00000057778, Rps18, ENSRNOG00000061991, Uqcc2, Srpk1,
Mapk14, Brpf3, ENSRNOG00000062063, Bnip5, ENSRNOG00000061950, Tcp11, ENSRNOG00000059372, Pim1, Glo1, U2af1, Hsf2bp, Rrp1b, ENSRNOG00000051668, Pwp2, ENSRNOG00000042797, Pttg1ip, Pcbp3, Mcm3ap, Ybey, Ipmk, Ccdc6, Herc4, Dnajc12, Pbld1, Ranbp2,
Ccdc138, P4ha1, Dnajb12, Unc5b, Pald1, Sar1a, Fam241b, Supv3l1, Ddx50, Nus1, Hsf2, Serinc1, Smpdl3a, Tspyl4, Frk, Marcks, Hdac2, Slc60a2b, ENSRNOG00000059255, U3l5, Zbtb24, Smpd2, Ppil6, Cd164, Foxo3,
Ostm1, Cacna1b, Arrdc1, Ndor1, Tmem203, Lcn12, Lcn9, Ubac1, Lhx3, Sec16a, Cacfd1, Col5a1, Med27, Slc27a4, Gle1, Dync2i2, Zdhhc12, Kyat1, Miga2, Ier5l, Abl1, Fubp3, Pomt1, Ciz1, Bbln,
Eeig1, Ak1, Tor2a, Stxbp1, Snora65, Cutal, C5l1, Dab2ip, Morn5, Rbm18, Mrrf, Zbtb6, Zbtb26, Rabgap1, Lhx2, Nek6, Rpl35, Arpc5l, Ppp6c, Orc4, ENSRNOG00000057007, ENSRNOG00000004673, LOC120102058, Stam2, Rprm,
ENSRNOG00000049377, ENSRNOG00000055541, ENSRNOG00000056275, Rbms1, Ttc21b, ENSRNOG00000058327, Cers6, Ssb, Sp5, ENSRNOG00000060572, Dync1i2, Metap1d, Itga6, Cdca7, Ola1, Scrn3, Cirsr, Lnpk, Mir10b, Hoxd1, Rbm45, Prkra, Itga4, Nup35, Tmx2,
Slc43a1, Slc43a3, Ptprj, Fnbp4, Ddb2, Chrm4, ENSRNOG00000059886, Large2, Ext2, Alkbh3, Hsd17b12, Api5, Traf6, Trim44, Qser1, Rcn1, Elp4, Ccdc34, Lpcat4, Katnbl1, Cdin1, Thbs1, Eif2ak4, Bub1b, ENSRNOG00000042446,
Plcb2, Gchfr, Dll4, Chac1, Itpka, Tyro3, Mapkbp1, Jmjd7, Vps39, Cdan1, Lcmt2, ENSRNOG00000012419, Tubgcp4, Pdia3, Catsper2, ENSRNOG00000041411, Serinc4, ENSRNOG00000015703, Eif3j, Sord, Duoxa1, Fbn1, Fam227b, Slc27a2, Fahd2a,
Bcl2l11, Tmem87b, Zc3h8, Polr1b, Chchd5, Snrpb, Ptpra, Atrn, Gfra4, ENSRNOG00000021263, Cds2, Shld1, ENSRNOG00000021276, Hao1, Ankef1, Snrpb2, Mgme1, Nkx2-4, Foxa2, Thbd, Nxt1, Gzf1, Napb, Abhd12, Fam110a,
Scrt2, ENSRNOG00000049423, Csnk2a1, ENSRNOG00000007520, Tpx2, Commd7, Cdk5rap1, Snta1, Necab3, Raly, Eif2s2, LOC120102001, Ggt7, Acss2, Scand1, Epb41l1, Aar2, Myl9, Tgif2, Snora71c, ENSRNOG00000061174, Chd6, Mybl2, Slc12a5, ENSRNOG00000035323,
Zmynd8, Ddx27, Kcnb1, Spata2, ENSRNOG00000060501, Pard6b, Dpm1, Mocs3, Nfatc2, Pfdn4, ENSRNOG00000056980, Rab22a, Npepl1, ENSRNOG00000047374, Ctsz, Edn3, Adrm1, Ythdf1, Arfgap1, Rtel1, Zfp512b, Samd10, Tcea2, Rgs19, Nom1,
Dnajb6, ENSRNOG00000061925, Kmt2c, Prkag2, Abcf2, Agap3, Cdk5, Klhl7, Hycc1, Pus7, LOC120102619, Psmc2, Pmpcb, Armc10, Fbxl13, ENSRNOG00000043176, Sema3c, Crot, Steap1, Gtpbp10, ENSRNOG00000016242, Fam133b, Pon2, ENSRNOG00000010822, ENSRNOG00000060069,
Tspan12, Ing3, Fam3c, Iqub, Asb15, Fscn3, Snd1, Rbm28, ENSRNOG00000046556, Cnot4, Klrg2, Hipk2, Adck2, Braf, Gstk1, Casp2, Tpk1, Cul1, Zfp212, Zfp746, ENSRNOG00000024617, Gimap5, Pals2, ENSRNOG00000052084, Creb5,
Tril, Chn2, Mindy4, Rps7-ps20, Mad2l1, U1, Serbp1, Eif2ak3, Kdm3a, Rnf181, Ggcx, Mat2a, Dnah6, Gcfc2, Pole4, Aup1, Htra2, Tet3, Dguok, Rab11fip5, Snrpg, Mxd1, ENSRNOG00000052860, ENSRNOG00000053568, Abtb1,
ENSRNOG00000052345, Tmf1, Uba3, Ppp4r2, Trnt1, LOC120102573, Crbn, Setmar, Itpr1, Oxtr, Cpne9, Jagn1, Il17rc, Vgll4, ENSRNOG00000052003, Zfp422, Depp1, Rassf4, Eno1-ps20, Bms1, Ninj2, ENSRNOG00000036453, Atp6v1e1, ENSRNOG00000050763, Scarna12,
ENSRNOG00000056433, Ltbr, Scnn1a, ENSRNOG00000057710, ENSRNOG00000057585, Magohb, Slco1a1, Sox5, Dnai7, ENSRNOG00000009338, Ccdc91, Ipo8, ENSRNOG00000036912, Terf1, Xkr9, AABR07046763.1, Prdm14, Arfgef1, Adhfe1, Rgs20, Lypla1, Tgs1, Tmem68, ENSRNOG00000009137, ENSRNOG00000048776,
Nsmaf, Asph, ENSRNOG00000053937, Ints8, ENSRNOG00000059459, Tmem67, Triqk, Pip4p2, Nbn, Ripk2, Rmdn1, Ccnc, Pnisr, Manea, ENSRNOG00000051508, Mdn1, Ube2j1, Rngtt, Rars2, Slc35a1, Aco1, Rig1, Aptx, Bag1, Chmp5,
Kif24, Nudt2, Myorg, Enho, ENSRNOG00000059653, Sigmar1, Rusc2, Sit1, Rgp1, Gba2, Reck, Clta, Zcchc7, ENSRNOG00000053369, Grhpr, Tdrd7, Xpa, Hemgn, Coro2a, Nr4a3, Tmeff1, Acnat2, Baat, Zfp189, Aldob,
Smc2, Nipsnap3b, Fsd1l, Tmem38b, Klf4, LOC120103234, Gng10, Susd1, Kiaa1958, Slc31a1, Bspry, ENSRNOG00000051299, Col27a1, Trim32, Nfib, Psip1, Rraga, Acer2, Focad, ENSRNOG00000052092, LOC134479080, Mtap, Caap1, Plaa, Ift74,
Fggy, Dock7, Jak1, Leprot, ENSRNOG00000062308, Lepr, Dynlt5, Oma1, C8b, Prkaa2, Lrrc42, Ift25, Magoh, AABR07049554.2, Txndc12, Nrdc, ENSRNOG00000052483, Osbpl9, Cyp4a8, ENSRNOG00000030154, Atpaf1, Uqcrh, Akr1a1, Tesk2, Zswim5,
Hectd3, Btbd19, Snord38a, ENSRNOG00000059272, Dmap1, Dph2, Foxo6, Ctps1, Cap1, ENSRNOG00000017166, Airim, Cdca8, Rspo1, Stk40, Trappc3, Adprs, Zmym6, Fndc5, ENSRNOG00000058849, Khdrbs1, ENSRNOG00000055929, Mecr, Eya3, Rpa2, Ppp1r8,
Gpr3, Map3k6, Wdtc1, Nudc, Gpn2, Zdhhc18, Arid1a, Hmgn2, Cep85, Slc30a2, ENSRNOG00000057698, Man1c1, Ldlrap1, Stpg1, Tcea3, Kdm1a, Wnt4, Ece1, ENSRNOG00000016322, Rnf186, Tmco4, Capzb, Atp13a2, Crocc, Epha2,
Casp9, Fhad1, Tmem51, Mfn2, Plod1, Mthfr, ENSRNOG00000058247, Fbxo44, Fbxo2, ENSRNOG00000041579, Mtor, Tardbp, Ciroz, Pex14, Rbp7, Ctnnbip1, Eno1, Mir6332, Tnfrsf9, Camta1, ENSRNOG00000062092, Thap3, Tas1r1, Icmt, Kcnab2,
Nphp4, ENSRNOG00000013468, Atp5pd-ps1, Fez2, Prkd3, Cyp1b1, Thumpd2, Cox7a2l, Zfp36l2, Ppm1b, ENSRNOG00000015415, Socs5, Msh6, Cwf19l2, Birc6, Yipf4, Nlrc4, Spast, Togaram2, Ypel5, Galnt14, ENSRNOG00000052357, Nrbp1, Mpv17, Slc30a3,
Cad, ENSRNOG00000006326, Slc5a6, Abhd1, ENSRNOG00000008605, Dtnb, Dnmt3a, Sf3b6, Laptm4a, Matn3, Wdr35, Rdh14, Nbas, Cimip5, Hpcal1, Cpsf3, Itgb1bp1, Iah1, Rrm2, Cmpk2, Adi1, Dus4l, Ccdc71l, ENSRNOG00000043366, Tspan13,
Pnpla8, Nrcam, ENSRNOG00000058248, Nova1, Scfd1, Heatr5a, Nubpl, Sptssa, Psma6, ENSRNOG00000007754, Brms1l, ENSRNOG00000051077, Mipol1, Prps1l3, Clec14a, U2l3, Fkbp3, Dnaaf2, Nin, Frmd6, Dact1, Prkch, Esr2, Zbtb1, Hspa2,
ENSRNOG00000007336, Max, Pigh, Zfyve26, Cox16, Ttc9, Zfyve1, Rbm25, Psen1, Riox1, Acot5-ps1, Abcd4, Fcf1, Angel1, ENSRNOG00000057327, Irf2bpl, Cipc, ENSRNOG00000045857, Samd15, Ism2, ENSRNOG00000062060, Cep128, Tshr, Ptpn21, Eml5,
ENSRNOG00000055490, Foxn3, Efcab11, Calm1, Ccdc88c, Cpsf2, Lyset, Moap1, Ifi27, Serpina10, Serpina1, Serpina11, ENSRNOG00000044784, Serpina3m, Serpina3l, Clmn, Scarna13, Bdkrb1, Ak7, Tnfaip2, ENSRNOG00000056013, Eif5, Cdca4, Pacs2, Crip2,
Dync2i1, ENSRNOG00000051947, Abcb5, Arl13b, Pros1, ENSRNOG00000046498, Cs, Ankrd52, Rnf41, LOC120093962, ENSRNOG00000054140, Erbb3, ENSRNOG00000053850, Znf431l4, Gna11, Ncln, Dohh, Mfsd12, ENSRNOG00000020593, Pip5k1c, Atcay, Gadd45b, Lmnb2, Oaz1, Ap3d1,
Mob3a, Izumo4, Tcf3, Pcsk4, Reep6, Apc2, Pwwp3a, ENSRNOG00000016193, Wdr18, R3hdm4, ENSRNOG00000062289, ENSRNOG00000061260, Bsg, C2cd4c, Tektl1, Syde1, Cyp4f6, Adamts10, Zfp414, ENSRNOG00000039204, Rab11b, ENSRNOG00000051635, Prdm4, ENSRNOG00000057536, Ckap4,
Nuak1, Hcfc2, Ttc41, Hsp90b1, ENSRNOG00000049093, C7h12orf42, Ascl1, Dram1, Arl1, Rps12l4, Bltp3b, Tmpo, Lta4h, Hal, Ccdc38, Vezt, Fgd6, Cradd, Socs2, Btg1, Tmtc3, Cep290, Poc1b, Csrp2, Caps2,
Atxn7l3b, Tbc1d15, RGD1306474, Lyc2, ENSRNOG00000034134, Mdm2, Nup107, Kics2, Rxylt1, Mon2, ENSRNOG00000059728, ENSRNOG00000054306, Cdk4, Dtx3, Inhbc, Shmt2, Nxph4, Nemp1, LOC120093075, Mtdh, Rpl30, Erich5, Rnf19a, ENSRNOG00000061463, Dcaf13,
Slc25a32, Emc2, Eny2, Nudcd1, ENSRNOG00000004387, Rad21, ENSRNOG00000046124, Med30, Tnfrsf11b, Sntb1, Derl1, ENSRNOG00000009364, Sqle, ENSRNOG00000029292, ENSRNOG00000060442, ENSRNOG00000061402, St3gal1, Arc, Ly6e, Zc3h3, Naprt, Tigd5, Puf60, Hsf1, Bop1,
Dgat1, Tonsl, Ppp1r16a, Slc33a2, C7h8orf33, Rbfox2, Mpst, Rac2, Cdc42ep1, Nol12, Ankrd54, Cbx7, Rps19bp1, L3mbtl2, Csdc2, Snu13, Cenpm, Cyp2d4, Poldip3, Cyb5r3, Mcat, Sult4a1, Fbln1, Cdpf1, Celsr1,
Cerk, Selenoo, Adm2, Miox, Gxylt1, Prickle1, Amigo2, Pced1b, Rpap3, Hdac7, Tmem106c, Zfp641, C1ql4, Cers5, ENSRNOG00000056338, ENSRNOG00000051446, Nr4a1, Atg101, Spryd3, Slc61a1, Sp1, Copz1, Gucy1a2, Aasdhppt, Pdgfd,
Yap1, Mtmr2, Panx1, Pin1, Shfl, Angptl6, Eif3g, Icam4, ENSRNOG00000041899, ENSRNOG00000009255, Yipf2, Spc24, Tmem205, Ccdc159, Epor, Acp5, Pigy, Glb1l2, Ncapd3, Vps26b, ENSRNOG00000053126, ENSRNOG00000050232, Rup2l1, Arhgef12, Hyou1,
AC105645.5, Ube4a, Pcsk7, AABR07073400.1, Nkapd1, Pih1d2, ENSRNOG00000010402, Rpl27al6, ENSRNOG00000035478, ENSRNOG00000035561, Zc3h12c, C8h11orf65, Slc35f2, Dmxl2, Hykk, Ube2q2, Fbxo22, Nrg4, Tmem266, Snupn, Commd4, Mpi, ENSRNOG00000058712, Ubl7, Pml,
Celf6, Pkm, Lrrc49, Uaca, Kif23, Snapc5, Tmem185a, Dis3l, Ints14, Mtfmt, Trip4, Snx1, Ciao2a, Usp3, ENSRNOG00000061552, Rps27l, LOC120094417, C2cd4a, Adam10, Polr2m, Rfx7, Nedd4, Prtg, Rsl24d1, Arpp19,
Klhl31, Gclc, Senp6, Lca5, Me1, Cep162, Zfp949, Ctsh, Adamts7, Plscr4, U2surp, Cep70, Dbr1, Dzip1l, Ppp2r3a, Ky, Amotl2, Nphp3, Acp3, Rpl29, Tex264, Manf, LOC120094488, Hemk1, Rbm5,
ENSRNOG00000056014, Rnf123, Tcta, Qars1, Impdh2, P4htm, Slc25a20, Cspg5, Clasp2, LOC120094408, Gpd1l, Cmc1, Itga9, Plcd1, Acaa1a, Acvr2b, Wdr48, ENSRNOG00000047621, Ackr2, ENSRNOG00000060043, Cyp8b1, Abhd5, LOC102552874, Zfp105, RGD1311745,
Kif15, Limd1, Ndufa11, ENSRNOG00000048897, ENSRNOG00000033473, Plin3, Yju2, Unc5cl, Pex6, Srf, Dnph1, Zfp318, Abcc10, Lrrc73, Slc29a1, Nfkbie, ENSRNOG00000052332, Bag2, Plekhb2, Uggt1, ENSRNOG00000023995, ENSRNOG00000058672, Cox5b, ENSRNOG00000046060, Tbc1d8,
Rfx8, Slc67a2, Mrps9, Fhl2, Nck2, Tex30, Poglut2, Nabp1, ENSRNOG00000052194, Satb2, LOC120094872, Aox1, ENSRNOG00000062133, Bzw1, Casp8, Fzd7, Sumo1, Wdr12, ENSRNOG00000051812, ENSRNOG00000058794, Idh1, Rpe, Smarcal1, Tmbim1, Bcs1l,
Zfp142, Atg9a, Stk11ip, Epha4, Itm2c, Efhd1, Gigyf2, Atg16l1, ENSRNOG00000061524, Lrrfip1, Ramp1, Asb1, Kif1a, Ptprm, Tyms, AY172581.3, ENSRNOG00000043866, AY172581.5, mt-Co3, ENSRNOG00000033615, Ndufb11, Rbm10, Rp2, Maob, Cask,
Med14, Cxhxorf38, Otc, Ebp, Slc35a2, Otud5, Gpkow, Usp27x, Phf8, ENSRNOG00000050333, Tspyl2, Pfkfb1, Shroom2, Fancb, Mospd2, Txlng, Rbbp7, Yy2, Ptges3l1, Gk, Pola1, Maged1, ENSRNOG00000022607, ENSRNOG00000051036, ENSRNOG00000002953,
ENSRNOG00000003746, Nono, Rps4x, ENSRNOG00000051257, Zdhhc15, Atrx, Cox7b, Fam199x, Ripply1, Pls3, Il13ra1, Lonrf3, Lamp2, Thoc2, Zdhhc9, ENSRNOG00000054106, Nsdhl, Cetn2, Slc10a3, Fam50a, Dnase1l1, Rpl10, Hcfc1, Ssr4, Bcap31,
Uty

Transcription factor: Nr1h4 (nuclear receptor subfamily 1, group H, member 4)
